Neutrophil:Vagina
Homo sapiens, Enrichr library CellMarker Augmented 2021

Set type: marker genes of a cell type
Resource: http://biocc.hrbmu.edu.cn/CellMarker/

Genes (103):
ADGRE3, ADGRG3, AIF1, ALOX5, AOAH, APOBEC3A, APOBR, AQP9, C5AR1, CASP5, CCR1, CCR2, CCR5, CD14, CD24, CD300A, CD300C, CD300E, CD300LB, CD300LF, CEACAM3, CEACAM4, CLC, CLEC10A, CLEC12A,
CLEC4D, CLEC4E, CLEC7A, CR1, CSF2RB, CSF3R, CTSS, CXCR1, CXCR2, CXCR2P1, CYBB, FCER1G, FCGR1A, FCGR1BP, FCGR1CP, FCGR2A, FCGR2C, FCGR3A, FCGR3B, FCN1, FGL2, FGR, FPR1, FPR2, FUT4,
GAPT, HCAR3, HCK, HK3, IGSF6, IL18RAP, ITGAM, ITGAX, JAML, KCNE3, LILRA1, LILRA3, LILRA5, LILRA6, LILRB2, LILRB3, LRRC25, LYZ, MNDA, MPEG1, MS4A14, MS4A6A, MS4A7, MXD1, MYO1F,
NCF1, NCF1B, NCF1C, NCF2, NCF4, NFAM1, NME8, OR52K3P, P2RY13, PLBD1, PROK2, PTAFR, RGS18, RNASE2, RNASE6, S100A12, S100A8, S100A9, SIGLEC5, SIGLEC7, SIGLEC9, SIRPB2, SPI1, TLR2, TLR8,
TREM1, TYROBP, VNN2
